Cell type: Cytotoxic T Cells, spleen
Species: Homo sapiens
Database: Human Reference Atlas ASCT+B tables
Located in: Inner PALS; Outer PALS
Organ: spleen
References: https://doi.org/10.1126/sciimmunol.aau6085; https://doi.org/10.1186/s13059-019-1906-x

Gene markers (3):
- GNLY+
- PRF1+
- GZMB+

Protein markers (2):
- CD3+
- CD8+
